Organism: Mus musculus
Source: miEAA, GO Annotations indirect mature

microRNAs (14):
mmu-miR-1199-5p, mmu-miR-136-5p, mmu-miR-15a-5p, mmu-miR-15b-5p, mmu-miR-16-5p, mmu-miR-1907, mmu-miR-1930-5p, mmu-miR-195a-5p, mmu-miR-3074-5p, mmu-miR-3093-5p, mmu-miR-3102-3p, mmu-miR-322-5p, mmu-miR-3473c, mmu-miR-497a-5p

microRNA set: L-iduronidase activity (GO:0003940)
